# embryonic camera-type eye development

Organism: Homo sapiens
Source: Gene Ontology annotations
Aspect: biological process
Evidence codes: IEA electronic annotation; ISS sequence or structural similarity

The process occurring during the embryonic phase whose specific outcome is the progression of the eye over time, from its formation to the mature structure.

Genes annotated directly (2):
- NES (nestin): involved in, ISS
- ALDH1A3 (aldehyde dehydrogenase 1 family member A3): involved in, ISS; IEA

Further genes annotated to more specific terms (17):
WNT5A FZD5 SIX3 TH STRA6 FOXF2 TWIST1 TFAP2A TBX2 HIPK1 WNT16 SOX11 PROX1 HIPK2 PHACTR4 PAX2 KDM2B

Identifier: GO:0031076
Synonyms: embryonic eye development
Parent terms: is a camera-type eye development; is a embryonic organ development
Child terms with annotated genes: embryonic camera-type eye morphogenesis (17)
